Factor: SS18 (SS18 subunit of BAF chromatin remodeling complex) (part 5 of 7)
Species: Homo sapiens
Database: GTRD 20.06
Method: at least one ChIP-seq meta-cluster of the factor in the promoter, -1000 to +100 bp from the transcription start site

Bound genes, continued:
LINC00484, LINC00486, LINC00487, LINC00501, LINC00504, LINC00513, LINC00517, LINC00520, LINC00536, LINC00547, LINC00562, LINC00570, LINC00574, LINC00578, LINC00589, LINC00592, LINC00601, LINC00602, LINC00607, LINC00620, LINC00629, LINC00639, LINC00642, LINC00652, LINC00659,
LINC00662, LINC00667, LINC00670, LINC00680, LINC00682, LINC00687, LINC00690, LINC00705, LINC00706, LINC00707, LINC00853, LINC00857, LINC00862, LINC00863, LINC00869, LINC00870, LINC00877, LINC00880, LINC00881, LINC00886, LINC00898, LINC00906, LINC00908, LINC00910, LINC00917,
LINC00921, LINC00922, LINC00933, LINC00937, LINC00940, LINC00941, LINC00964, LINC00968, LINC00970, LINC00972, LINC00973, LINC01010, LINC01011, LINC01012, LINC01013, LINC01016, LINC01074, LINC01089, LINC01091, LINC01097, LINC01101, LINC01104, LINC01108, LINC01111, LINC01115,
LINC01116, LINC01117, LINC01124, LINC01126, LINC01128, LINC01132, LINC01133, LINC01140, LINC01144, LINC01145, LINC01149, LINC01159, LINC01210, LINC01227, LINC01229, LINC01234, LINC01235, LINC01255, LINC01260, LINC01270, LINC01271, LINC01275, LINC01283, LINC01285, LINC01291,
LINC01300, LINC01303, LINC01304, LINC01315, LINC01322, LINC01332, LINC01336, LINC01342, LINC01347, LINC01348, LINC01350, LINC01354, LINC01359, LINC01363, LINC01366, LINC01376, LINC01392, LINC01395, LINC01399, LINC01409, LINC01411, LINC01426, LINC01429, LINC01431, LINC01443,
LINC01444, LINC01451, LINC01455, LINC01460, LINC01465, LINC01482, LINC01483, LINC01484, LINC01485, LINC01494, LINC01495, LINC01504, LINC01513, LINC01531, LINC01537, LINC01547, LINC01549, LINC01558, LINC01562, LINC01563, LINC01565, LINC01569, LINC01581, LINC01585, LINC01586,
LINC01589, LINC01592, LINC01600, LINC01603, LINC01605, LINC01607, LINC01619, LINC01623, LINC01629, LINC01634, LINC01635, LINC01638, LINC01654, LINC01664, LINC01686, LINC01703, LINC01708, LINC01711, LINC01730, LINC01742, LINC01750, LINC01762, LINC01767, LINC01770, LINC01775,
LINC01776, LINC01778, LINC01779, LINC01781, LINC01787, LINC01812, LINC01823, LINC01833, LINC01843, LINC01844, LINC01849, LINC01852, LINC01864, LINC01870, LINC01884, LINC01895, LINC01902, LINC01907, LINC01910, LINC01914, LINC01915, LINC01923, LINC01925, LINC01929, LINC01931,
LINC01933, LINC01943, LINC01944, LINC01956, LINC01957, LINC01960, LINC01962, LINC01968, LINC01970, LINC01978, LINC01979, LINC01990, LINC01998, LINC02003, LINC02009, LINC02015, LINC02018, LINC02026, LINC02028, LINC02029, LINC02037, LINC02048, LINC02052, LINC02054, LINC02056,
LINC02066, LINC02078, LINC02090, LINC02093, LINC02098, LINC02104, LINC02112, LINC02115, LINC02126, LINC02131, LINC02133, LINC02139, LINC02159, LINC02166, LINC02167, LINC02168, LINC02172, LINC02173, LINC02175, LINC02192, LINC02195, LINC02202, LINC02205, LINC02209, LINC02226,
LINC02236, LINC02243, LINC02248, LINC02259, LINC02265, LINC02274, LINC02275, LINC02284, LINC02288, LINC02317, LINC02324, LINC02331, LINC02338, LINC02348, LINC02352, LINC02356, LINC02366, LINC02371, LINC02380, LINC02392, LINC02393, LINC02395, LINC02410, LINC02412, LINC02418,
LINC02449, LINC02453, LINC02454, LINC02458, LINC02473, LINC02482, LINC02511, LINC02517, LINC02518, LINC02519, LINC02523, LINC02525, LINC02532, LINC02535, LINC02539, LINC02541, LINC02547, LINC02572, LINC02579, LINC02587, LINC02593, LINC02594, LINC02608, LINC02609, LINC02613,
LINC02614, LINC02615, LINC02642, LINC02643, LINC02652, LINC02684, LINC02691, LINC02706, LINC02709, LINC02716, LINC02722, LINC02724, LINC02725, LINC02731, LINC02733, LINC02739, LINC02747, LINC02749, LINC02751, LINC02753, LINC02754, LINC02756, LINC02761, LINC02762, LINC02764,
LINC02774, LINC02777, LINC02798, LINC02800, LINC02803, LINC02815, LINC02817, LINC02823, LINC02831, LINC02843, LINC02845, LINC02846, LINC02863, LINC02868, LINC02870, LINC02873, LINC02875, LINC02889, LINC02891, LINC02897, LINC02898, LINC02901, LINC02902, LINC02906, LINC02909,
LINC02941, LINC02944, LINC02951, LINC02953, LINC02958, LINC02965, LINC02971, LINC02980, LINC02982, LINC02983, LINC02984, LINC02985, LINC03002, LINC03007, LINC03009, LINC03011, LINC03014, LINC03015, LINC03017, LINC03033, LINC03040, LINC03048, LINC03050, LINC03053, LINC03070,
LINC03099, LINC03100, LINC03122, LINC03126, LINC03140, LINC03143, LINC03146, LINC03235, LINGO1, LINGO1-AS2, LINS1, LIPA, LIPC-AS1, LIPE, LIPH, LIPM, LIPT1, LIPT2, LITAF, LITATS1, LIX1, LIX1L, LIX1L-AS1, LKAAEAR1, LL0XNC01-250H12.3,
LLGL1, LLGL2, LLPH, LLPH-DT, LMAN1, LMAN1L, LMAN2, LMBR1, LMBR1L, LMBRD1, LMCD1, LMF1, LMF2, LMLN, LMNA, LMNB1, LMNB1-DT, LMNB2, LMNTD1, LMNTD2, LMNTD2-AS1, LMO1, LMO2, LMO4, LMO7,
LMO7-AS1, LMOD1, LMTK1, LMTK2, LMTK3, LMX1A, LMX1B, LMX1B-DT, LNC-LBCS, LNCATV, LNCBRM, LNCMB1, LNCMB2, LNCOC1, LNCOG, LNCTAM34A, LNP1, LNPEP, LNPK, LNX1, LNX2, LOC100128059, LOC100128093, LOC100128770, LOC100129589,
LOC100130612, LOC100130731, LOC100130801, LOC100131041, LOC100271832, LOC100287290, LOC100287808, LOC100288416, LOC100288637, LOC100289230, LOC100419046, LOC100419293, LOC100419318, LOC100419513, LOC100419679, LOC100419685, LOC100419928, LOC100419977, LOC100420011, LOC100420247, LOC100420347, LOC100420386, LOC100420647, LOC100421259, LOC100421775,
LOC100422399, LOC100422497, LOC100505782, LOC100505942, LOC100506235, LOC100506271, LOC100506405, LOC100506474, LOC100507053, LOC100507250, LOC100533631, LOC100652758, LOC100652967, LOC100996437, LOC100996660, LOC101926907, LOC101926964, LOC101927018, LOC101927259, LOC101927269, LOC101927344, LOC101927377, LOC101927410, LOC101927495, LOC101927557,
LOC101927575, LOC101927588, LOC101927608, LOC101927609, LOC101927661, LOC101927687, LOC101927702, LOC101927708, LOC101927769, LOC101927793, LOC101927798, LOC101927822, LOC101927839, LOC101927896, LOC101927993, LOC101928008, LOC101928053, LOC101928093, LOC101928188, LOC101928389, LOC101928417, LOC101928450, LOC101928516, LOC101928708, LOC101928748,
LOC101928782, LOC101928796, LOC101928893, LOC101928894, LOC101928924, LOC101928994, LOC101929106, LOC101929268, LOC101929269, LOC101929270, LOC101929408, LOC101929460, LOC101929470, LOC101929473, LOC101929488, LOC101929494, LOC101929536, LOC101929538, LOC101929566, LOC101929609, LOC101929657, LOC102723324, LOC102723536, LOC102723690, LOC102723701,
LOC102723708, LOC102723834, LOC102723971, LOC102724023, LOC102724087, LOC102724135, LOC102724159, LOC102724323, LOC102724434, LOC102724511, LOC102724624, LOC102724877, LOC105369147, LOC105369167, LOC105369187, LOC105369558, LOC105369728, LOC105369885, LOC105369908, LOC105370024, LOC105370047, LOC105370103, LOC105370532, LOC105370670, LOC105370769,
LOC105370777, LOC105370791, LOC105370792, LOC105370906, LOC105370921, LOC105370947, LOC105370954, LOC105370969, LOC105371062, LOC105371083, LOC105371240, LOC105371430, LOC105371508, LOC105371757, LOC105371773, LOC105371899, LOC105371956, LOC105372143, LOC105372165, LOC105372253, LOC105372424, LOC105372430, LOC105372480, LOC105372558, LOC105372703,
LOC105372705, LOC105372988, LOC105373390, LOC105373418, LOC105373496, LOC105373953, LOC105373974, LOC105374171, LOC105374235, LOC105374428, LOC105374780, LOC105374796, LOC105374971, LOC105375166, LOC105375341, LOC105375344, LOC105375635, LOC105375743, LOC105375781, LOC105375888, LOC105375924, LOC105375977, LOC105376060, LOC105376292, LOC105376429,
LOC105376588, LOC105376713, LOC105376805, LOC105376892, LOC105377134, LOC105377329, LOC105377858, LOC105378333, LOC105378482, LOC105378933, LOC105379100, LOC105379178, LOC105379224, LOC107984399, LOC107984851, LOC107984948, LOC107985020, LOC107985028, LOC107986277, LOC107986281, LOC107986448, LOC107986494, LOC107986951, LOC112268136, LOC112268198,
LOC112268270, LOC115308161, LOC122526780, LOC124900179, LOC124900212, LOC124900217, LOC124900236, LOC124900256, LOC124900267, LOC124900268, LOC124900270, LOC124900275, LOC124900305, LOC124900316, LOC124900339, LOC124900372, LOC124900375, LOC124900402, LOC124900414, LOC124900430, LOC124900431, LOC124900436, LOC124900439, LOC124900455, LOC124900460,
LOC124900473, LOC124900533, LOC124900554, LOC124900632, LOC124900637, LOC124900775, LOC124901355, LOC124901405, LOC124901582, LOC124901619, LOC124901990, LOC124901995, LOC124902076, LOC124902108, LOC124902178, LOC124902280, LOC124902333, LOC124902453, LOC124902477, LOC124902629, LOC124902752, LOC124902769, LOC124902847, LOC124902860, LOC124902888,
LOC124902923, LOC124903031, LOC124903037, LOC124903372, LOC124903398, LOC124903413, LOC124903418, LOC124903420, LOC124903422, LOC124903523, LOC124903587, LOC124903629, LOC124903667, LOC124903750, LOC124903852, LOC124903931, LOC124903956, LOC124904048, LOC124904137, LOC124904242, LOC124904411, LOC124904522, LOC124904542, LOC124904544, LOC124904546,
LOC124904613, LOC124904631, LOC124904642, LOC124904686, LOC124904695, LOC124904769, LOC124904795, LOC124904802, LOC124904890, LOC124904917, LOC124905013, LOC124905067, LOC124905092, LOC124905119, LOC124905134, LOC124905176, LOC124906144, LOC124906209, LOC124906343, LOC124906348, LOC124906551, LOC124906712, LOC124906892, LOC124907725, LOC124907890,
LOC124908064, LOC124909376, LOC124909383, LOC124909425, LOC124909446, LOC127814295, LOC153910, LOC154449, LOC158434, LOC283299, LOC283683, LOC284788, LOC284798, LOC285804, LOC388282, LOC389199, LOC389602, LOC390332, LOC400622, LOC401442, LOC401703, LOC441239, LOC442497, LOC613206, LOC645967,
LOC646012, LOC729732, LOC730098, LOC730338, LOC730668, LOC780529, LOC93429, LOH12CR2, LOLI1, LONP1, LONP2, LONRF1, LONRF3, LOX, LOXL1, LOXL1-AS1, LOXL2, LOXL2-AS1, LOXL3, LOXL4, LPAR1, LPCAT2, LPCAT3, LPCAT4, LPGAT1,
LPGAT1-AS1, LPIN1, LPIN2, LPIN3, LPP, LPP-AS2, LRATD1, LRATD2, LRBA, LRCH3, LRCH4, LRCOL1, LRFN2, LRFN3, LRFN4, LRFN5, LRGUK, LRIF1, LRIG1, LRIG2-DT, LRIG3, LRIG3-DT, LRIT1, LRMDA, LRP1,
LRP10, LRP11, LRP11-AS1, LRP12, LRP1B, LRP2BP, LRP3, LRP4, LRP4-AS1, LRP5, LRP5L, LRP6, LRP8, LRPAP1, LRPPRC, LRRC1, LRRC10B, LRRC14, LRRC15, LRRC17, LRRC2, LRRC2-AS1, LRRC20, LRRC23, LRRC24,
LRRC26, LRRC27, LRRC28, LRRC3-DT, LRRC32, LRRC36, LRRC37A3, LRRC37A5P, LRRC37A6P, LRRC37B, LRRC38, LRRC39, LRRC4, LRRC40, LRRC41, LRRC42, LRRC45, LRRC46, LRRC47, LRRC49, LRRC4B, LRRC4C, LRRC52, LRRC52-AS1, LRRC53,
LRRC56, LRRC57, LRRC58, LRRC59, LRRC63, LRRC7, LRRC71, LRRC74A, LRRC74B, LRRC75A, LRRC75B, LRRC77P, LRRC8A, LRRC8B, LRRC8C, LRRC8C-DT, LRRC8D, LRRC8E, LRRCC1, LRRD1, LRRFIP1, LRRFIP2, LRRIQ1, LRRK1, LRRK2,
LRRN2, LRRN3, LRRN4, LRRN4CL, LRRTM2, LRRTM4-AS1, LRSAM1, LRTM1, LRWD1, LSAMP, LSG1, LSM10, LSM11, LSM12, LSM14A, LSM14B, LSM2, LSM3, LSM5, LSM7, LSM8, LSMEM1, LSP1, LSP1P4, LSR,
LSS, LTA4H, LTAP1, LTB4R2, LTBP1, LTBP2, LTBP3, LTBP4, LTBR, LTK, LTN1, LTO1, LUARIS, LUC7L, LUC7L2, LUC7L3, LUCAT1, LUM, LURAP1, LURAP1L-AS1, LUZP1, LXN, LY6D, LY6G5C, LY6H,
LY6K, LY6L, LY6S-AS1, LY96, LYAR, LYL1, LYN, LYNX1, LYPD1, LYPD3, LYPD5, LYPD6, LYPLA1, LYPLA2, LYPLAL1, LYPLAL1-DT, LYRM1, LYRM4, LYRM9, LYSET, LYSMD1, LYSMD3, LYSMD4, LYST, LYZL2,
LZIC, LZTFL1, LZTR1, LZTS1, LZTS2, LZTS3, M1AP, M6PR, MAB21L3, MAB21L4, MACF1, MACIR, MACO1, MACROD1, MACROH2A1, MACROH2A2, MAD1L1, MAD2L1, MAD2L1BP, MAD2L2, MADCAM1, MADD, MAEL, MAF, MAF1,
MAFA, MAFB, MAFF, MAFG, MAFK, MAFTRR, MAG, MAGED2, MAGEE1, MAGEF1, MAGEH1, MAGI1, MAGI1-AS1, MAGI2, MAGI2-AS3, MAGI3, MAGIX, MAGOH, MAGOH-DT, MAGOHB, MAGT1, MAHAC, MAIP1, MAJIN, MAK,
MAK16, MAL, MALAT1, MALRD1, MALSU1, MALT1, MAML1, MAML2, MAML3, MAMLD1, MAN1A1, MAN1A2, MAN1B1, MAN1B1-DT, MAN1C1, MAN2A2, MAN2B1, MAN2B2, MAN2C1, MANBA, MANBAL, MANCR, MANEAL, MAOA, MAP1A,
MAP1B, MAP1LC3A, MAP1LC3B, MAP1S, MAP2, MAP2K1, MAP2K2, MAP2K3, MAP2K4, MAP2K5, MAP2K5-DT, MAP2K6, MAP3K1, MAP3K10, MAP3K11, MAP3K12, MAP3K13, MAP3K14, MAP3K20, MAP3K20-AS1, MAP3K3, MAP3K4, MAP3K4-AS1, MAP3K5, MAP3K6,
MAP3K7, MAP3K7CL, MAP3K8, MAP3K9, MAP3K9-DT, MAP4, MAP4K1, MAP4K2, MAP4K3, MAP4K3-DT, MAP4K4, MAP4K5, MAP6, MAP6D1, MAP7-AS1, MAP7D1, MAP9, MAPDA, MAPK1, MAPK10, MAPK10-AS1, MAPK11, MAPK12, MAPK13, MAPK14,
MAPK1IP1L, MAPK3, MAPK6, MAPK6-DT, MAPK7, MAPK8, MAPK8IP1, MAPK8IP2, MAPK8IP3, MAPK9, MAPK9-DT, MAPKAP1, MAPKAPK3, MAPKAPK5, MAPKAPK5-AS1, MAPKBP1, MAPRE2, MAPRE3, MAPT, MAPT-IT1, MARCHF1, MARCHF10, MARCHF2, MARCHF3, MARCHF4,
MARCHF5, MARCHF6, MARCHF6-DT, MARCHF7, MARCHF8, MARCKS, MARF1, MARK1, MARK2, MARK3, MARK4, MARS1, MARVELD1, MARVELD2, MARVELD3, MASCRNA, MASP1, MAST1, MAST2, MAST3, MAST4, MASTL, MAT2A, MAT2B, MATCAP1,
MATCAP2, MATK, MATN1, MATN1-AS1, MATN2, MATR3, MAU2, MAX, MAZ, MB, MB21D2, MBD1, MBD2, MBD3, MBD3L1, MBD5, MBD6, MBIP, MBL1P, MBL2, MBLAC1, MBLAC2, MBNL1, MBNL1-AS1, MBNL3,
MBOAT1, MBOAT2, MBOAT7, MBP, MBTD1, MBTPS1, MBTPS2, MC2R, MC5R, MCAM, MCAT, MCC, MCCC1, MCCC2, MCEE, MCF2L, MCF2L2, MCFD2, MCHR1, MCIDAS, MCL1, MCM10, MCM2, MCM3, MCM3AP,
MCM3AP-AS1, MCM4, MCM6, MCM7, MCM8, MCM8-AS1, MCM9, MCMBP, MCMDC2, MCOLN1, MCOLN2, MCOLN3, MCRIP1, MCRIP2, MCTP1, MCTP2, MCTS1, MCTS2, MCU, MCUB, MCUR1, MDC1, MDFI, MDFIC, MDGA1,
MDH1, MDH1B, MDH2, MDK, MDM2, MDM4, MDN1, MDP1, MDS2, ME1, ME2, ME3, MEAF6, MEAK7, MECOM, MECP2, MECR, MED1, MED10, MED11, MED12, MED12L, MED13, MED13L, MED14,
MED15, MED16, MED17, MED18, MED20, MED22, MED23, MED24, MED25, MED26, MED27, MED28, MED28-DT, MED30, MED31, MED4, MED6, MED8, MED9, MEDAG, MEF2A, MEF2C, MEF2C-AS1, MEF2D, MEFV,
MEG3, MEGF10, MEGF11, MEGF6, MEGF8, MEGF9, MEIS1, MEIS2, MEIS3, MELK, MELTF, MELTF-AS1, MEMO1, MEMO1P4, MEN1, MEOX1, MEOX2, MEPCE, MERTK, MESD, MESP1, MESP2, MEST, MESTIT1, MET,
METAP1, METAP1D, METAP2, Metazoa_SRP, METRN, METRNL, METTL1, METTL13, METTL14, METTL14-DT, METTL15, METTL16, METTL17, METTL18, METTL21A, METTL23, METTL25, METTL26, METTL2A, METTL2B, METTL3, METTL4, METTL5, METTL6, METTL8,
METTL9, MEX3A, MEX3B, MEX3C, MEX3D, MFAP2, MFAP3, MFAP4, MFAP5, MFF, MFF-DT, MFGE8, MFHAS1, MFN1, MFN2, MFRP, MFSD1, MFSD11, MFSD12, MFSD2B, MFSD6, MFSD8, MGA, MGAT2, MGAT3,
MGAT4A, MGAT4B, MGAT5B, MGC12916, MGC16275, MGC27382, MGLL, MGME1, MGMT, MGP, MGRN1, MGST1, MGST2, MGST3, MHENCR, MIA2, MIA2-AS1, MIA3, MIAT, MIB1, MIB2, MICA, MICAL1, MICAL2, MICAL3,
MICALL1, MICALL2, MICB, MICOS10, MICOS10-DT, MICOS13, MICU1, MICU2, MICU3, MID1, MIDEAS, MIDEAS-AS1, MIDN, MIEF1, MIEF2, MIEN1, MIER1, MIER2, MIER3, MIF, MIF4GD, MIF4GD-DT, MIGA1, MIGA2, MILIP,
MIMS1, MINAR1, MINCR, MINDY1, MINDY2, MINDY2-DT, MINDY3, MINDY4, MINK1, MINPP1, MIOS, MIPEP, MIPEPP3, MIPOL1, MIR1-1, MIR1-1HG, MIR100HG, MIR106AHG, MIR1206, MIR1208, MIR1224, MIR124-1HG, MIR124-3, MIR1245B, MIR1249,
MIR1250, MIR1256, MIR1258, MIR125B1, MIR125B2, MIR126, MIR1260B, MIR1273C, MIR128-1, MIR1284, MIR1288, MIR1289-2, MIR1293, MIR1302-3, MIR1305, MIR130AHG, MIR132, MIR1322, MIR137HG, MIR141, MIR145, MIR1470, MIR1471, MIR148B, MIR153-1,
MIR153-2, MIR1538, MIR154, MIR155HG, MIR1587, MIR17HG, MIR181A2HG, MIR190B, MIR1915, MIR1915HG, MIR193A, MIR193B, MIR193BHG, MIR194-2HG, MIR196A2, MIR199A1, MIR199A2, MIR199B, MIR200A, MIR200B, MIR200C, MIR202HG, MIR203A, MIR203B, MIR210,
MIR210HG, MIR2113HG, MIR2117HG, MIR212, MIR219A1, MIR222, MIR2278, MIR22HG, MIR23A, MIR2681, MIR27A, MIR297, MIR298, MIR3065, MIR30A, MIR30B, MIR3120, MIR3126, MIR3142HG, MIR3143, MIR3153, MIR3154, MIR3161, MIR3165, MIR3178,
MIR3180-4, MIR3180-5, MIR3181, MIR3185, MIR3187, MIR3188, MIR3189, MIR3190, MIR3193, MIR3195, MIR3197, MIR3199-2, MIR31HG, MIR320A, MIR320C1, MIR338, MIR34AHG, MIR3611, MIR3613, MIR3619, MIR3621, MIR3622B, MIR3646, MIR3649, MIR3659HG,
MIR365BHG, MIR3661, MIR3663, MIR3667HG, MIR3668, MIR3681HG, MIR375, MIR378A, MIR378D2HG, MIR3912, MIR3913-1, MIR3914-1, MIR3921, MIR3922, MIR3925, MIR3926-2, MIR3928, MIR3929, MIR3934, MIR3935, MIR3939, MIR3945, MIR3973, MIR4252, MIR4261,
MIR4276, MIR4279, MIR4282, MIR4287, MIR4288, MIR4289, MIR429, MIR4293, MIR4295, MIR4311, MIR4422HG, MIR4425, MIR4432HG, MIR4434, MIR4435-1, MIR4435-2, MIR4435-2HG, MIR4439, MIR4440, MIR4449, MIR4453HG, MIR4458HG, MIR4483, MIR4488, MIR4492,
MIR449C, MIR4500HG, MIR4503, MIR4510, MIR4512, MIR4514, MIR4515, MIR4519, MIR4521, MIR4522, MIR4526, MIR4530, MIR4536-1, MIR4634, MIR4638, MIR4642, MIR4645, MIR4646, MIR4650-1, MIR4664, MIR4672, MIR4674, MIR4692, MIR4710, MIR4715,
MIR4716, MIR4727, MIR4733, MIR4733HG, MIR4734, MIR4739, MIR4740, MIR4754, MIR4757, MIR4773-1, MIR4999, MIR5087, MIR5091, MIR5092, MIR5093, MIR5188, MIR5189, MIR5190, MIR5197, MIR545, MIR548AL, MIR548AU, MIR548AW, MIR548C, MIR548F3,
MIR548H1, MIR548H3, MIR548M, MIR548Z, MIR549A, MIR550B1, MIR554, MIR567, MIR5680, MIR5689HG, MIR5695, MIR5696, MIR5702, MIR5708, MIR574, MIR5787, MIR583HG, MIR584, MIR587, MIR591, MIR6071, MIR6076, MIR6080, MIR6090, MIR6124,
MIR613, MIR615, MIR638, MIR641, MIR645, MIR6507, MIR6508, MIR6511A3, MIR6512, MIR657, MIR661, MIR6720, MIR6731, MIR6737, MIR6768, MIR6775, MIR6777, MIR6781, MIR6782, MIR6790, MIR6815, MIR6821, MIR6835, MIR6853, MIR6860,
MIR6868, MIR6870, MIR6892, MIR7-3, MIR7-3HG, MIR7153, MIR7155, MIR759, MIR760, MIR762HG, MIR770, MIR7845, MIR7848, MIR7854, MIR7973-1, MIR7974, MIR8074, MIR8079, MIR8089, MIR9-1HG, MIR9-3HG, MIR942, MIR99AHG, MIRLET7A2, MIRLET7I,
MIRLET7IHG, MIS12, MIS18A, MIS18BP1, MISFA, MISO1, MISP3, MITD1, MITF, MIX23, MKKS, MKLN1, MKLN1-AS, MKNK1, MKNK2, MKRN1, MKRN2, MKRN3, MKX, MLEC, MLF1, MLF1-DT, MLF2, MLH1, MLH3,
MLIP-IT1, MLLT1, MLLT10, MLLT3, MLLT6, MLNR, MLX, MLXIP, MLXIPL, MMAB, MMACHC, MMADHC, MMD2, MME, MMEL1, MMP1, MMP10, MMP11, MMP13, MMP14, MMP15, MMP16, MMP17, MMP19, MMP2,
MMP24, MMP25, MMP28, MMP3, MMP7, MMP8, MMP9, MMRN2, MMS19, MMS22L, MMUT, MN1, MNAT1, MND1, MNMIP1, MNS1, MNT, MNX1, MNX1-AS2, MOAP1, MOB1A, MOB1B, MOB3A, MOB3B, MOB3C,
MOB4, MOCOS, MOCS1, MOCS2, MOCS2-DT, MOCS3, MOGAT1, MOGS, MOK, MON1B, MON2, MORC2, MORC3, MORC4, MORF4L1, MORF4L2, MORN1, MORN2, MORN4, MOSMO, MOSPD1, MOSPD2, MOSPD3, MOV10, MOV10L1,
MPC2, MPDZ, MPG, MPHOSPH10, MPHOSPH6, MPHOSPH8, MPHOSPH9, MPI, MPLKIP, MPND, MPP1, MPP2, MPP3, MPP4, MPP7, MPPE1, MPPED2, MPRIP, MPST, MPV17, MPV17L, MPZ, MPZL1, MRAP2, MRAS,
MRC2, MRE11, MREG, MRFAP1, MRFAP1L2, MRGBP, MRGPRD, MRGPRF, MRGPRG-AS1, MRM1, MRM2, MRM3, MRNIP, MRNIP-DT, MRO, MROH1, MROH5, MROH6, MROH8, MRPL1, MRPL10, MRPL11, MRPL12, MRPL13, MRPL14,
MRPL15, MRPL16, MRPL17, MRPL18, MRPL19, MRPL2, MRPL20, MRPL20-AS1, MRPL21, MRPL22, MRPL24, MRPL27, MRPL28, MRPL3, MRPL30, MRPL32, MRPL33, MRPL34, MRPL35, MRPL36, MRPL37, MRPL38, MRPL39, MRPL4, MRPL40,
MRPL41, MRPL43, MRPL44, MRPL45, MRPL46, MRPL48, MRPL49, MRPL51, MRPL52, MRPL53, MRPL54, MRPL55, MRPL57, MRPL58, MRPL9, MRPS10, MRPS11, MRPS12, MRPS14, MRPS15, MRPS16, MRPS17, MRPS18A, MRPS18B, MRPS18C,
MRPS2, MRPS21, MRPS21P8, MRPS22, MRPS23, MRPS24, MRPS25, MRPS27, MRPS28, MRPS30, MRPS30-DT, MRPS31, MRPS31P5, MRPS33, MRPS34, MRPS35, MRPS5, MRPS6, MRPS7, MRPS9-AS1, MRRF, MRTFA, MRTFB, MRTO4, MS4A15,
MSANTD2, MSANTD2-AS1, MSANTD3, MSC-AS1, MSH2, MSH3, MSH5, MSH6, MSI2, MSL1, MSL2, MSL3, MSL3P1, MSLN, MSLNL, MSMP, MSN, MSRA, MSRB1, MSRB3, MST1, MST1L, MSTN, MSTO1, MSX1,
MT1X, MT2A, MT3, MTA1, MTA2, MTA3, MTAP, MTARC1, MTARC2, MTBP, MTCH1, MTCH2, MTCL1, MTCL2, MTCO1P39, MTCO1P49, MTCO3P12, MTCP1, MTDH, MTERF1, MTERF2, MTERF3, MTERF4, MTF1, MTF2,
MTFR1, MTFR1L, MTFR2, MTG1, MTG2, MTHFD1, MTHFD1L, MTHFD2, MTHFD2L, MTHFR, MTHFS, MTHFSD, MTIF2, MTIF3, MTLN, MTM1, MTMR1, MTMR10, MTMR12, MTMR14, MTMR2, MTMR3, MTMR4, MTMR7, MTMR9,
MTNAP1, MTND2P25, MTND2P33, MTND3P25, MTND4LP30, MTND4P12, MTND4P25, MTND4P6, MTND5P8, MTNR1A, MTO1, MTOR, MTPAP, MTPN, MTR, MTRES1, MTRES1P1, MTREX, MTRF1, MTRF1L, MTRFR, MTRR, MTSS1, MTSS2, MTTP,
MTURN, MTUS1, MTUS2, MTX1, MTX2, MTX3, MUC1, MUC12, MUC12-AS1, MUC13, MUC5AC, MUC5B, MUL1, MUS81, MUTYH, MVB12A, MVB12B, MVD, MVK, MX1, MX2, MXD1, MXD4, MXI1, MXRA5,
MXRA7, MXRA8, MYADM, MYB, MYBBP1A, MYBL1, MYBL2, MYBPC2, MYC, MYCBP, MYCBP2, MYCBP2-AS1, MYCBPAP, MYCL-AS1, MYCN, MYCNOS, MYCNUT, MYD88, MYEF2, MYEOV, MYG1, MYH10, MYH9, MYH9-DT, MYL11,
MYL12-AS1, MYL12A, MYL12B, MYL2, MYL5, MYL6, MYL6B, MYL6B-AS1, MYL9, MYLIP, MYLK, MYLK3, MYMK, MYNN, MYO10, MYO15A, MYO15B, MYO18A, MYO18B, MYO19, MYO1A, MYO1B, MYO1B-AS1, MYO1C, MYO1D,
MYO1E, MYO1F, MYO1G, MYO3B-AS1, MYO5A, MYO5B, MYO5C, MYO6, MYO7A, MYO9A, MYO9B, MYOCD, MYOF, MYOM1, MYOM2, MYOM3, MYORG, MYOZ1, MYOZ3, MYPN, MYRF, MYRFL, MYRIP, MYSM1, MYZAP,
MZF1, MZT2A, MZT2B, N4BP1, N4BP2, N4BP2L1, N4BP2L2, N4BP3, NAA15, NAA16, NAA20, NAA25, NAA30, NAA35, NAA38, NAA40, NAA50, NAA50P2, NAA60, NAA80, NAALADL2, NAB1, NAB2, NABP1, NABP2,
NACA, NACA4P, NACAD, NACAP2, NACAP8, NACC1, NACC2, NADK, NADK2, NADSYN1, NAE1, NAF1, NAGA, NAGK, NAGLU, NAGPA, NAGPA-AS1, NAGS, NAIF1, NALCN, NALCN-AS1, NALF1, NALT1, NAMPT, NAMPT-AS1,
NANOS1, NANOS2, NANOS3, NANS, NAP1L1, NAP1L4, NAP1L5P1, NAPA, NAPB, NAPEPLD, NAPG, NAPRT, NARF, NARF-AS2, NARS1, NARS2, NASP, NAT10, NAT14, NAT16, NAT8, NAT9, NATD1, NAV1, NAV2,
NAV2-AS4, NAV3, NAXD, NAXD-AS1, NBAS, NBDY, NBEAL1, NBEAL2, NBN, NBPF1, NBPF11, NBPF12, NBPF15, NBPF19, NBPF25P, NBPF26, NBPF9, NBR1, NCALD, NCAM1, NCAM1-AS2, NCAM2, NCAPD2, NCAPD3, NCAPG,
NCAPG2, NCAPH, NCAPH2, NCBP1, NCBP2, NCBP2AS2, NCBP2L, NCBP3, NCCRP1, NCDN, NCEH1, NCF4, NCK2, NCKAP1, NCKAP5-AS2, NCKAP5L, NCKIPSD, NCOA1, NCOA2, NCOA3, NCOA4, NCOA5, NCOA6, NCOA7, NCOA7-AS1,
NCOR1, NCOR2, NCR3LG1, NCS1, NCSTN, NDC1, NDC80, NDE1, NDEL1, NDFIP1, NDFIP2, NDFIP2-AS1, NDNF, NDOR1, NDRG1, NDRG2, NDRG3, NDRG4, NDST1, NDST2, NDUFA10, NDUFA11, NDUFA12, NDUFA13, NDUFA2,
NDUFA3, NDUFA5, NDUFA6, NDUFA6-DT, NDUFA7, NDUFA9, NDUFAB1, NDUFAF1, NDUFAF2P1, NDUFAF3, NDUFAF4, NDUFAF5, NDUFAF6, NDUFAF7, NDUFAF8, NDUFB1, NDUFB10, NDUFB11, NDUFB2, NDUFB2-AS1, NDUFB3, NDUFB4, NDUFB4P2, NDUFB5, NDUFB6,
NDUFB7, NDUFB8, NDUFB9, NDUFC1, NDUFC2, NDUFC2-KCTD14, NDUFS1, NDUFS2, NDUFS3, NDUFS4, NDUFS7, NDUFV1, NDUFV1-DT, NDUFV2, NDUFV2-AS1, NDUFV3, NEAT1, NEB, NEBL, NECAB2, NECAB3, NECAP1, NECAP2, NECTIN1, NECTIN2,
NECTIN3, NEDD1, NEDD4, NEDD4L, NEDD8, NEDD8-MDP1, NEDD9, NEFL, NEFM, NEGR1, NEIL1, NEIL2, NEIL3, NEK1, NEK10, NEK11, NEK2, NEK2-DT, NEK3, NEK4, NEK5, NEK6, NEK7, NEK8, NEK9,
NELFA, NELFB, NELFCD, NELFE, NELL1, NELL2, NEMF, NEMP1, NEMP2, NEMP2-DT, NENF, NEO1, NEPRO-AS1, NES, NET1, NETO1, NETO2, NEU1, NEU3, NEURL1, NEURL1-AS1, NEURL2, NEURL3, NEURL4, NEUROD2,
NEUROD4, NEUROG1, NEUROG2, NEUROG2-AS1, NEUROG3, NEXMIF, NEXN, NEXN-AS1, NF1, NF2, NFAM1, NFASC, NFAT5, NFATC1, NFATC2, NFATC3, NFATC4, NFE2, NFE2L1, NFE2L1-DT, NFE2L2, NFE2L3, NFIA, NFIA-AS1, NFIB,
NFIB-AS1, NFIC, NFIL3, NFIX, NFKB1, NFKB2, NFKBIA, NFKBIB, NFKBID, NFKBIE, NFKBIL1, NFKBIZ, NFS1, NFU1, NFX1, NFXL1, NFYA, NFYB, NFYC, NGDN, NGEF, NGF, NGFR, NGLY1, NGRN,
NHEJ1, NHERF2, NHLH2, NHLRC1, NHLRC2, NHLRC3, NHLRC4, NHP2, NHSL1, NHSL2, NHSL3, NIBAN1, NIBAN2, NIBAN3, NICN1, NICOL1, NID1, NID2, NIF3L1, NIFK, NIFK-AS1, NIFKP8, NIN, NINJ1, NINJ2,
NINL, NIP7, NIPA1, NIPA2, NIPAL1, NIPAL2, NIPAL3, NIPBL, NIPSNAP1, NIPSNAP2, NIPSNAP3B, NISCH, NIT1, NIT2, NKAIN1, NKAIN2, NKAIN4, NKAP, NKAPD1, NKAPP1, NKD1, NKILA, NKIRAS1, NKIRAS2, NKPD1,
NKRF, NKTR, NKX1-1, NKX2-1, NKX2-2, NKX2-3, NKX2-6, NKX3-1, NKX3-2, NKX6-2, NLE1, NLGN1, NLGN2, NLGN3, NLK, NLN, NLRC5, NLRP1, NLRP10, NLRP14, NLRP3, NLRX1, NMBR, NMD3, NME1,
NME1-NME2, NME2, NME3, NME4, NME5, NME6, NME7, NME9, NMI, NMNAT1, NMNAT2, NMRAL1, NMRAL2P, NMT1, NMT2, NMU, NMUR1, NNMT, NNT, NOAZFP, NOB1, NOC2L, NOC3L, NOC4L, NOCT,
NOD1, NOD2, NODAL, NOG, NOL10, NOL11, NOL12, NOL3, NOL4, NOL4L, NOL6, NOL7, NOL8, NOL9, NOLC1, NOM1, NOMO1, NOMO3, NONO, NOP10, NOP14, NOP16, NOP2, NOP35P1, NOP53,
NOP56, NOP58, NOP9, NOPCHAP1, NORAD, NOS2, NOSIP, NOTCH1, NOTCH2, NOTCH4, NOTUM, NOVA2, NOX5, NOXA1, NOXO1, NPAS1, NPAS2, NPAS3, NPAS4, NPAT, NPB, NPC1, NPDC1, NPEPPS, NPEPPSP1,
NPFFR2, NPHP1, NPHP3, NPHP3-ACAD11, NPHP3-AS1, NPHP4, NPHS1, NPIPB2, NPIPB8, NPL, NPLOC4, NPM1, NPM1P36, NPM3, NPPB, NPPC, NPR1, NPR3, NPRL3, NPTN, NPTX1, NPTX2, NPTXR, NPW, NPY,
NPY1R, NQO1, NQO1-DT, NQO2, NQO2-AS1, NR0B2, NR1D1, NR1D2, NR1H2, NR1H3, NR1I3, NR2C1, NR2C2, NR2E1, NR2E3, NR2F1, NR2F1-AS1, NR2F2, NR2F2-AS1, NR2F6, NR3C1, NR3C2, NR4A1, NR4A2, NR4A3,
NR5A2, NR6A1, NRAD1, NRAL, NRARP, NRAS, NRAV, NRBP1, NRBP2, NRCAM, NRDC, NRDE2, NREP, NREP-AS1, NRF1, NRG1, NRG2, NRG4, NRGN, NRIP1, NRIP3, NRIP3-DT, NRL, NRM, NRN1,
NRN1L, NRP1, NRP2, NRSN2, NRSN2-AS1, NRXN1, NRXN2, NRXN3, NSA2, NSD1, NSD2, NSD3, NSDHL, NSF, NSFL1C, NSG1, NSG2, NSL1, NSMAF, NSMCE1, NSMCE1-DT, NSMCE2, NSMCE3, NSMCE4A, NSMF,
NSRP1, NSUN2, NSUN3, NSUN4, NSUN5, NSUN6, NSUN7, NT5C, NT5C2, NT5DC2, NT5DC3, NT5DC4, NT5E, NT5M, NTAN1, NTAN1P3, NTF3, NTF4, NTHL1, NTM, NTMT1, NTN1, NTN3, NTN4, NTNG1,
NTNG2, NTPCR, NTRAS, NTRK1, NTRK2, NTRK3, NTS, NTSR1, NUAK1, NUB1, NUBP2, NUBPL, NUCB2, NUCKS1, NUCKS1P1, NUCLEOLIN, NUDC, NUDCD1, NUDCD3, NUDT1, NUDT10, NUDT11, NUDT13, NUDT14, NUDT15,
NUDT17, NUDT18, NUDT19, NUDT19P4, NUDT2, NUDT22, NUDT3, NUDT4, NUDT5, NUDT6, NUDT7, NUDT8, NUDT9, NUF2, NUFIP1, NUFIP2, NUMA1, NUMA1-AS1, NUMBL, NUP107, NUP133, NUP153, NUP155, NUP160, NUP188,
NUP205, NUP210, NUP210L, NUP214, NUP35, NUP37, NUP42, NUP43, NUP50, NUP50-DT, NUP54, NUP58, NUP85, NUP93, NUP93-DT, NUP98, NUS1, NUSAP1, NUTF2, NUTF2P6, NUTM1, NUTM2A-AS1, NUTM2B-AS1, NVL, NWD1,
NXF1, NXN, NXNL2, NXPE2, NXPE3, NXPH1, NXPH3, NXPH4, NXT1, NXT2, NYAP1, NYNRIN, OAF, OARD1, OAS1, OAS2, OAS3, OASL, OAT, OAZ1, OAZ2, OAZ3, OBI1, OBSCN-AS1, OBSL1,
OCEL1, OCIAD1, OCIAD2, OCRL, ODAD1, ODAD3, ODAD4, ODAPH, ODC1, ODF1, ODF2, ODR4, OGA, OGDH, OGDHL, OGFOD1, OGFOD2, OGFOD3, OGFR, OGFR-AS1, OGFRL1, OGG1, OGT, OIP5-AS1, OLA1,
OLAH, OLFM1, OLFM2, OLFM3, OLFML1, OLFML2A, OLFML3, OLIG1, OLIG2, OLIG3, OLMALINC, OLR1, OMA1, OMD, ONECUT1, ONECUT2, OPA1, OPA3, OPLAH, OPN3, OPN5, OPRL1, OPTN, OR10J6P, OR13C2,
OR13C6P, OR1F1, OR1F2P, OR1X1P, OR1X5P, OR2F2, OR4C45, OR4C4P, OR4D10, OR4D6, OR4X2, OR51E1, OR51E2, OR52B1P, OR5B15P, OR5BC1P, OR5P1P, OR7A5, OR8Q1P, ORAI1, ORAI2, ORAI3, ORC1, ORC2, ORC5,
ORC6, ORMDL1, ORMDL2, ORMDL3, OS9, OSBP2, OSBPL10, OSBPL11, OSBPL1A, OSBPL3, OSBPL5, OSBPL6, OSBPL7, OSBPL8, OSBPL9, OSCP1, OSER1, OSER1-DT, OSGEP, OSGIN1, OSGIN2, OSMR, OSR1, OSR2, OST4,
OSTC, OSTM1, OSTN-AS1, OTOGL, OTOP1P1, OTOP2, OTUB1, OTUB2, OTUD1, OTUD3, OTUD4, OTUD5, OTUD6B, OTUD6B-AS1, OTUD7A, OTUD7B, OTULIN, OTULIN-DT, OTULINL, OTX2-AS1, OVCA2, OVOL2, OXA1L, OXA1L-DT, OXCT1,
OXCT2P1, OXLD1, OXNAD1, OXR1, OXSM, OXSR1, OXTR, P2RX2, P2RX4, P2RX5, P2RX6, P2RY6, P3H2, P3H3, P3H4, P4HA1, P4HA2, P4HA3, P4HA3-AS1, P4HB, P4HTM, PABIR1, PABIR3, PABPC1, PABPC1L,
PABPC4, PABPC4L, PABPN1, PABPN1L, PACRG, PACRG-AS1, PACRGL, PACS1, PACS2, PACSIN1, PACSIN2, PACSIN3, PADI1, PADI2, PADI4, PAFAH1B1, PAFAH1B2, PAFAH1B3, PAFAH2, PAG1, PAH, PAICS, PAIP1, PAIP2, PAIP2B,
PAK1, PAK1IP1, PAK2, PALB2, PALD1, PALLD, PALM, PALM2, PALM2AKAP2, PALM2AKAP2-AS1, PALM3, PALMD, PALS1, PALS2, PAM, PAM16, PAMR1, PAN2, PANK1, PANK1-AS1, PANK2, PANK4, PANO1, PANX1, PANX2,
PAOX, PAPLN, PAPOLA, PAPSS1, PAPSS2, PAQR3, PAQR4, PAQR6, PAQR8, PAQR9, PAQR9-AS1, PARAIL, PARD3, PARD3B, PARD6A, PARD6B, PARG, PARGP1, PARK7, PARL, PARM1, PARN, PARP1, PARP10, PARP11
